# microglia development

Organism: Homo sapiens
Source: Gene Ontology annotations
Aspect: biological process
Evidence codes: IEA electronic annotation; IGI genetic interaction; ISS sequence or structural similarity

The process aimed at the progression of a microglial cell over time, from initial commitment of the cell to a specific fate, to the fully functional differentiated cell.

Genes annotated directly (3):
- TLR2 (toll like receptor 2): involved in, ISS (occurs in bone marrow cell; occurs in hippocampal formation)
- APP (amyloid beta precursor protein): involved in, IGI with PSEN1, UniProtKB:Q9QUN7 (occurs in hippocampal formation) PMID:22198949
- NRROS (negative regulator of reactive oxygen species): involved in, ISS; IEA

Identifier: GO:0014005
Synonyms: microglial cell development
Parent terms: is a glial cell development; is a myeloid cell development; part of microglia differentiation
